adult metathoracic leg nerve
Drosophila melanogaster, FlyBase phenotype annotations (phenotypic class, or the anatomical structure affected)

Nerve that originates in the ventral metathoracic neuromere and carries fibers that innervate the muscles and sense organs of the metathoracic leg (Power, 1948; Court et al., 2020).

Identifier: FBbt:00004096
Synonyms: MetaLN; MLN; T3LN; third leg nerve; third ventral nerve; ventral metathoracic nerve
Parent terms: is a metathoracic nerve; is a adult leg nerve; part of adult metathoracic segment; part of adult peripheral nervous system

Genes whose perturbation gives this phenotype (1):
- Ir25a (Ionotropic receptor 25a): Ir25a<2> (heat sensitive) PMID:26580016
